Organism: Mus musculus
Source: Enrichr library Allen Brain Atlas
Set type: genes expressed above or below the brain average in a brain structure
Resource: http://www.brain-map.org/

Up-regulated or higher (301):
Tmprss3 Ddc Amtn Tdp1 Cavin4 Irf6 Cd83 Xpnpep2 Cachd1 Lipa Lrrc61 Exd1 Endod1 Ttf2 Tektl1 Tlr3 Prpf40b Batf3 Lrrc3b Plp1 Ripk3 Rnd1 Hoxb8 Xrcc3 Phex
Ptger2 Ttn Tcf7l2 Glra1 Nell1 Il33 Cldnd2 Mtrr Pafah1b3 Gucy2c Mrpl21 Teddm1a Iscu Rxrg Clptm1l Micos10 Sp1 Zyg11a Pms1 Awat2 Slc37a2 Ugt2a2 Eps8l1 Lcn8 Fam98c
Tacc3 Mboat1 Pcca Mex3c Chrnb3 Slc13a1 Oprd1 Slc6a16 Crybb2 Nsmaf Rnaseh2b Or52i2 En1 Mog Trpm1 Upf2 Crebl2 Mmp13 Shd Cetn1 Thada Atpaf1 Mtmr2 Pttg1 Tmem154
Zfp580 Angptl3 Dbx1 Kntc1 Bcas1 Ces5a Trnt1 Vwde Ergic2 Slc22a16 Slc10a4 Nova1 Otop3 Cryab Hsf2bp Plekha8 Pcdhb3 Apln Bnip2 Tmem45b Ankrd34b Mif Tonsl Npas1 Lypd6b
Clgn Zbtb6 Sema3f H2aj Stag3 Opalin Glra3 Btbd16 Prss21 Bend6 Kcnd3 Cep43 Il1rl1 Lsm5 Apoc4 Dsg3 Map2k6 Ufsp2 Kcng4 Nap1l4 Tufm Gata3 Zfp14 Gadd45b Nrip2
Nfkbib Atpsckmt Ppie Ntn1 Mpl Tcerg1 Phldb1 Dlec1 Tacr3 Tff3 Naa50 Plb1 Gpr20 Pdcd2 Slc6a11 Ppp3r2 Zfp667 Pnkd LOC100506944 C1ql2 Cldn11 Arhgap29 Igdcc4 Isl2 Pdilt
Avil Or4k1 Adgrv1 Tspan2 Anxa10 Ydjc Airim Slc45a1 Fyttd1 Gpr183 St3gal6 Plcxd3 Ints4 Lmln Th Alk Ankrd24 Fnta Pacs2 Isg20 Hcn2 Cbln4 Tsc22d3 Dnaaf19 ZNF502
Csrp1 Col11a1 Gatm Bbs4 Recql Aspa Foxa1 Ttpa Tyrp1 Il9r Slc18a2 Fam81b Aldh1l1 Slc12a2 Emx1 Slc6a3 Hsdl1 Ltbp3 Poc1b Paqr5 Bcat1 Rnf13 Slc39a14 Nr2f6 Fam169a
Kbtbd3 Slfnl1 Agtr2 SLCO1B3 Pign Poldip3 Ttyh2 Sv2c Ephb1 Itgae Slitrk6 Qdpr Clu Cubn Snapc5 Serinc5 Vwce Tgfbr1 Dock7 Tshr ZNF726 Ret Eml2 Pdcl3 Igsf10
Invs Nanos3 Or51b6 UGT1A4 Mos Ang Gch1 Wscd1 Bnc2 Fen1 Spsb2 CYP2F1 Sox10 Mrpl19 Dnpep Crebzf Ntsr1 SERPINB4 Mobp Nsun4 Hjurp Fam184a Abra Aqp2 Nkrf
Kcnk18 Syt2 Sncg Pitx2 Pigl Gbp6 Cdc7 Pax5 Slc4a9 Kcns3 Slc45a2 Ddx4 Gjd3 Ribc1 Glul Chrna4 Insc Fgf16 TMEM110-MUSTN1 Slc10a1 Klhl1 Gfra4 Frmd8 Aldh1a1 Opn1sw
Plekhh1 Fchsd1 Or4k5 Mag Hcrtr1 Surf6 Ttll10 Otoa Mef2a C8ORF76 Ppm1n Pdcd1 Gltpd2 Lyzl4 Tubb4a Unc5b Gpsm1 Postn Arhgef10 ZNF395 Lix1 Pbx3 Ptgds P2rx5 ZNF384
Drd2

Down-regulated or lower (300):
Nagk, Top2b, Arid5a, Phf21b, Mctp1, Rbm14, UGT2B10, Abcc9, Cnot8, Nuf2, Mpeg1, Ssh2, Prpf3, F11r, Ubxn6, Polq, Foxs1, Ppil6, Prlhr, Grin3b, Irf5, Arl15, C10ORF54, C12ORF60, Ifi204,
Tcof1, Tpm3, Rwdd2b, Smad3, Pcdhgb7, Gm2a, Dbx2, Reln, Ca12, Slc39a12, Cxcr1, Tmem52, Slpi, Vcam1, Farp1, Evi2b, Fxyd1, Ube2g2, Tm2d2, Ctsz, Xirp1, Cd300lb, C17ORF70, Adgrf2, Ess2,
Scnn1a, Tgfb1i1, Slc35a4, Zfp608, Bnc1, Exoc3l2, Pnlip, ZNF408, Psmd8, Pip5k1b, Cflar, Ptbp1, Bahcc1, Brpf3, Fuca2, Mindy4, S100a6, Oxa1l, Sec24d, C16ORF95, Plbd1, Myocd, Derl3, Atf5, Itln1,
Bcl2a1a, G2e3, Nherf4, Crhr2, Col9a3, Adam29, Lyz1, Sp110, Foxi3, Pag1, Efna2, Cblc, Il21r, Fbxl6, Pou5f2, C9ORF117, Yy1, Ctdspl, Hrh1, Tnik, Rest, Nr2c2ap, Pcdh8, Hoxd13, Frmpd2,
Lcor, Npy2r, Pak2, Arx, Fancg, Nol4, Lat2, Dars2, Carm1, Bcl9l, Hivep3, Yap1, Loxl2, Fcgr2b, Hic1, Cul4b, Muc15, Fgf2, Pds5b, Pglyrp3, Tmem215, Hoxb3, Nfam1, Lrrc8a, Ddx3y,
Ttc29, Ptprr, Nadk, Rnf20, Mr1, Zmym4, Mier2, Gabrg3, Trib1, Tnrc18, Gpa33, Zc3h4, Islr2, Ccdc86, Trhde, Snta1, Armc10, Slc1a3, Ntsr2, Cnot4, Iyd, Prdx6, Dhx40, Kcnip2, Acap3,
Morn5, Cacng1, Son, Rc3h1, Fjx1, Cd37, Ccdc83, Cnga4, Elmo3, Tmem100, TTC30A, Hnf4a, Pla2g2f, Ramp1, Sap18, Commd2, Pnmt, Efna1, Lhx6, Surf4, Gldc, Gucy2d, Frem1, B3gnt2, Arhgef16,
Arl4a, Ca5b, Ppfia2, Cd38, Mcm6, Pcdhgb2, Ryr1, Layn, Zfyve21, Nuak1, Rem2, Dhx33, Apex2, Drc5, E2f3, Cdk19, Slc22a6, Ccn4, Calhm6, Socs3, Myo1e, Rbp1, Slc30a4, Cd28, Tiam2,
Sdcbp2, Rfx3, Stxbp2, Pnrc2, KIAA0101, Adamts20, Bsx, Hoxa3, Kcnmb1, Uhrf2, Slamf9, Spata20, Btbd3, KIAA0247, Zbtb22, Seh1l, Bag4, Spib, CYP21A2, Rfc5, Arhgap31, Pcdhga7, Pdlim5, Rspo2, Vax1,
Kmo, S100a13, Rnf138, Lrit2, Etv4, Larp1, ZNF362, Alkbh8, F7, Nphs2, Cd274, AW554918, Cdx2, Gabra2, Slc33a2, Exoc5, Hoxa4, Grpr, Cd68, Adora1, OR1S1, Sema3a, Ift27, Ppwd1, Tns4,
Cntd1, Mixl1, Lgi4, Abhd2, Lysmd4, C20ORF194, Klhl8, Irf1, Zfand5, Mier3, Pex11a, Htr3a, ZNF565, Hgs, Baz1a, Hipk3, Ski, Fras1, Cyb561d1, LOC102288414, Pcdhgb6, Tssk3, Zc3h6, Cyp24a1, Dennd1a,
Pcdhga1, Fndc3b, Mpig6b, Kdm6a, Tor1a, Msl1, Pcif1, Ca3, Morn3, B3gnt7, Ctdsp1, Hnrnpf, Ulbp1, Mfrp, UGT2B7, ZNF438, Tac2, Egfr, Galnt7, Pard3, Rapgef6, Rpap1, Tigd4, Nab2, Tbl1x

Set: Midbrain reticular nucleus
